nephronophthisis 3
Homo sapiens, GenCC gene-disease validity submissions

Identifier: MONDO:0011456

Genes (1):
- NPHP3 (nephrocystin 3): strong (autosomal recessive, Labcorp Genetics (formerly Invitae)) PMID:12872122 PMID:18371931; definitive (autosomal recessive, G2P) PMID:12872122 PMID:19303681
